Gene set: TGIF2
Species: Homo sapiens
Database: Harmonizome dataset MotifMap Predicted Transcription Factor Targets
Description: TGFB-induced factor homeobox 2. The protein encoded by this gene is a DNA-binding homeobox protein and a transcriptional repressor, which appears to repress transcription by recruiting histone deacetylases to TGF beta-responsive genes. This gene is amplified and over-expressed in some ovarian cancers. Alternative splicing results in multiple transcript variants. A related pseudogene has been identified on chromosome 1. Read-through transcription also exists between this gene and the neighboring downstream C20orf24 (chromosome 20 open reading frame 24) gene. [provided by RefSeq, Dec 2010] (NCBI Entrez Gene Database, 60436)
Set type: transcription factor
Association: target gene-transcription factor associations predicted using known transcription factor binding site motifs
Measurement: association by computational motif search

Genes (85):
- SLC12A2 (solute carrier family 12 member 2)
- CADM1 (cell adhesion molecule 1)
- R3HCC1 (R3H domain and coiled-coil containing 1)
- ASCL5 (achaete-scute family bHLH transcription factor 5)
- PPARGC1A (PPARG coactivator 1 alpha)
- B3GALT2 (beta-1,3-galactosyltransferase 2)
- SENP2 (SUMO specific peptidase 2)
- ONECUT2 (one cut homeobox 2)
- POU6F2 (POU class 6 homeobox 2)
- TRAC (T cell receptor alpha constant)
- RALGAPA1 (Ral GTPase activating protein catalytic subunit alpha 1)
- CCDC126 (coiled-coil domain containing 126)
- DEFB133 (defensin beta 133 (pseudogene))
- TNS1 (tensin 1)
- BMP1 (bone morphogenetic protein 1)
- PCARE (photoreceptor cilium actin regulator)
- TGIF1 (TGFB induced factor homeobox 1)
- QTMAN (queuosine-tRNA mannosyltransferase)
- ARB2A (ARB2 cotranscriptional regulator A)
- HOXA13 (homeobox A13)
- BARX2 (BARX homeobox 2)
- NFIA (nuclear factor I A)
- SLMAP (sarcolemma associated protein)
- EFCAB11 (EF-hand calcium binding domain 11)
- PRKAR1A (protein kinase cAMP-dependent type I regulatory subunit alpha)
- MAP3K13 (mitogen-activated protein kinase kinase kinase 13)
- PDX1 (pancreatic and duodenal homeobox 1)
- KCNK12 (potassium two pore domain channel subfamily K member 12)
- WWC1 (WW and C2 domain containing 1)
- DYSF (dysferlin)
- CYLD (CYLD lysine 63 deubiquitinase)
- PLCL2 (phospholipase C like 2)
- HERC3 (HECT and RLD domain containing E3 ubiquitin protein ligase 3)
- GUCA2B (guanylate cyclase activator 2B)
- L3MBTL3 (L3MBTL histone methyl-lysine binding protein 3)
- LINC00469 (long independently transcribed non-coding RNA 469)
- MIR3064 (microRNA 3064)
- ENAM (enamelin)
- CELF2 (CUGBP Elav-like family member 2)
- LIN28A (lin-28 RNA binding posttranscriptional regulator A)
- PCDH15 (protocadherin related 15)
- DHX40 (DEAH-box helicase 40)
- ADAMTS14 (ADAM metallopeptidase with thrombospondin type 1 motif 14)
- PIAS1 (protein inhibitor of activated STAT 1)
- PLCB4 (phospholipase C beta 4)
- PPP1R15A (protein phosphatase 1 regulatory subunit 15A)
- HMGA2 (high mobility group AT-hook 2)
- TLE4 (TLE family member 4, transcriptional corepressor)
- USP47 (ubiquitin specific peptidase 47)
- LOC339166 (uncharacterized LOC339166)
- SARS1 (seryl-tRNA synthetase 1)
- CNTNAP5 (contactin associated protein family member 5)
- VAC14 (VAC14 component of PIKFYVE complex)
- FOXP1 (forkhead box P1)
- NFIB (nuclear factor I B)
- PLD5 (phospholipase D family member 5)
- ZC3H12C (zinc finger CCCH-type containing 12C)
- MTFP1 (mitochondrial fission process 1)
- XRN2 (5'-3' exoribonuclease 2)
- NPPC (natriuretic peptide C)
- GREB1L (GREB1 like retinoic acid receptor coactivator)
- CHN2 (chimerin 2)
- DLEU1 (deleted in lymphocytic leukemia 1)
- TRIM24 (tripartite motif containing 24)
- LINC02913 (long independently transcribed non-coding RNA 2913)
- MIR620 (microRNA 620)
- KALRN (kalirin RhoGEF kinase)
- MAPK8IP1 (mitogen-activated protein kinase 8 interacting protein 1)
- MAST4 (microtubule associated serine/threonine kinase family member 4)
- DRD2 (dopamine receptor D2)
- TBX2 (T-box transcription factor 2)
- COL16A1 (collagen type XVI alpha 1 chain)
- COL1A2 (collagen type I alpha 2 chain)
- MEIS2 (Meis homeobox 2)
- MTMR1 (myotubularin related protein 1)
- HOXA3 (homeobox A3)
- TENM3 (teneurin transmembrane protein 3)
- SLC38A12 (solute carrier family 38 member 12)
- CPA3 (carboxypeptidase A3)
- EPHA3 (EPH receptor A3)
- PLCL1 (phospholipase C like 1 (inactive))
- CNTN5 (contactin 5)
- IGSF6 (immunoglobulin superfamily member 6)
- IL4 (interleukin 4)
- PPP2R1B (protein phosphatase 2 scaffold subunit Abeta)
